Creutzfeldt-jakob disease
Homo sapiens, miEAA, MNDR precursor

microRNAs (526):
hsa-let-7a-1, hsa-let-7a-2, hsa-let-7a-3, hsa-let-7b, hsa-let-7c, hsa-let-7d, hsa-let-7e, hsa-let-7f-1, hsa-let-7f-2, hsa-let-7g, hsa-let-7i, hsa-mir-1-1, hsa-mir-1-2, hsa-mir-100, hsa-mir-101-1, hsa-mir-101-2, hsa-mir-103a-1, hsa-mir-103a-2, hsa-mir-103b-1, hsa-mir-103b-2, hsa-mir-105-1, hsa-mir-105-2, hsa-mir-106a, hsa-mir-106b, hsa-mir-107,
hsa-mir-10a, hsa-mir-10b, hsa-mir-1179, hsa-mir-1181, hsa-mir-1183, hsa-mir-1202, hsa-mir-1207, hsa-mir-122, hsa-mir-1224, hsa-mir-1227, hsa-mir-1228, hsa-mir-1229, hsa-mir-1231, hsa-mir-1233-1, hsa-mir-1233-2, hsa-mir-1234, hsa-mir-124-1, hsa-mir-124-2, hsa-mir-124-3, hsa-mir-1245a, hsa-mir-1245b, hsa-mir-1246, hsa-mir-1249, hsa-mir-1256, hsa-mir-1258,
hsa-mir-125a, hsa-mir-125b-1, hsa-mir-125b-2, hsa-mir-126, hsa-mir-1260a, hsa-mir-1266, hsa-mir-127, hsa-mir-1271, hsa-mir-1273c, hsa-mir-1275, hsa-mir-128-1, hsa-mir-128-2, hsa-mir-1285-1, hsa-mir-1285-2, hsa-mir-1286, hsa-mir-129-1, hsa-mir-129-2, hsa-mir-1290, hsa-mir-1293, hsa-mir-1296, hsa-mir-1297, hsa-mir-1299, hsa-mir-1301, hsa-mir-1302-1, hsa-mir-1302-2,
hsa-mir-1302-3, hsa-mir-1302-4, hsa-mir-1302-5, hsa-mir-1302-6, hsa-mir-1302-7, hsa-mir-1302-8, hsa-mir-1303, hsa-mir-1305, hsa-mir-130a, hsa-mir-130b, hsa-mir-132, hsa-mir-1322, hsa-mir-1323, hsa-mir-133a-1, hsa-mir-133a-2, hsa-mir-133b, hsa-mir-134, hsa-mir-135a-1, hsa-mir-135a-2, hsa-mir-135b, hsa-mir-136, hsa-mir-138-1, hsa-mir-138-2, hsa-mir-139, hsa-mir-140,
hsa-mir-141, hsa-mir-142, hsa-mir-143, hsa-mir-144, hsa-mir-145, hsa-mir-1469, hsa-mir-146a, hsa-mir-146b, hsa-mir-1471, hsa-mir-147a, hsa-mir-147b, hsa-mir-148a, hsa-mir-148b, hsa-mir-149, hsa-mir-150, hsa-mir-151a, hsa-mir-151b, hsa-mir-152, hsa-mir-153-1, hsa-mir-153-2, hsa-mir-154, hsa-mir-155, hsa-mir-15a, hsa-mir-15b, hsa-mir-16-1,
hsa-mir-16-2, hsa-mir-17, hsa-mir-181a-1, hsa-mir-181a-2, hsa-mir-181b-1, hsa-mir-181b-2, hsa-mir-181c, hsa-mir-181d, hsa-mir-182, hsa-mir-1827, hsa-mir-183, hsa-mir-185, hsa-mir-186, hsa-mir-187, hsa-mir-188, hsa-mir-18a, hsa-mir-18b, hsa-mir-1909, hsa-mir-190a, hsa-mir-190b, hsa-mir-191, hsa-mir-1915, hsa-mir-192, hsa-mir-193a, hsa-mir-193b,
hsa-mir-194-1, hsa-mir-194-2, hsa-mir-195, hsa-mir-196a-1, hsa-mir-196a-2, hsa-mir-196b, hsa-mir-197, hsa-mir-198, hsa-mir-199a-1, hsa-mir-199a-2, hsa-mir-199b, hsa-mir-19a, hsa-mir-19b-1, hsa-mir-19b-2, hsa-mir-200a, hsa-mir-200b, hsa-mir-200c, hsa-mir-202, hsa-mir-204, hsa-mir-205, hsa-mir-208a, hsa-mir-208b, hsa-mir-20a, hsa-mir-20b, hsa-mir-21,
hsa-mir-210, hsa-mir-211, hsa-mir-2110, hsa-mir-212, hsa-mir-214, hsa-mir-215, hsa-mir-216a, hsa-mir-216b, hsa-mir-217, hsa-mir-218-1, hsa-mir-218-2, hsa-mir-22, hsa-mir-221, hsa-mir-222, hsa-mir-223, hsa-mir-224, hsa-mir-2355, hsa-mir-23a, hsa-mir-23b, hsa-mir-24-1, hsa-mir-24-2, hsa-mir-25, hsa-mir-26a-1, hsa-mir-26a-2, hsa-mir-26b,
hsa-mir-27a, hsa-mir-27b, hsa-mir-28, hsa-mir-2861, hsa-mir-296, hsa-mir-297, hsa-mir-298, hsa-mir-299, hsa-mir-29a, hsa-mir-29b-1, hsa-mir-29b-2, hsa-mir-29c, hsa-mir-300, hsa-mir-301a, hsa-mir-301b, hsa-mir-302a, hsa-mir-302b, hsa-mir-302c, hsa-mir-302d, hsa-mir-302e, hsa-mir-302f, hsa-mir-30a, hsa-mir-30b, hsa-mir-30c-1, hsa-mir-30c-2,
hsa-mir-30d, hsa-mir-30e, hsa-mir-31, hsa-mir-3130-1, hsa-mir-3130-2, hsa-mir-3148, hsa-mir-3151, hsa-mir-3163, hsa-mir-3179-1, hsa-mir-3179-2, hsa-mir-3179-3, hsa-mir-3186, hsa-mir-3196, hsa-mir-32, hsa-mir-320a, hsa-mir-320b-1, hsa-mir-320b-2, hsa-mir-320c-1, hsa-mir-320c-2, hsa-mir-320d-1, hsa-mir-320d-2, hsa-mir-320e, hsa-mir-323a, hsa-mir-323b, hsa-mir-324,
hsa-mir-325, hsa-mir-326, hsa-mir-328, hsa-mir-329-1, hsa-mir-329-2, hsa-mir-330, hsa-mir-331, hsa-mir-335, hsa-mir-337, hsa-mir-338, hsa-mir-339, hsa-mir-33a, hsa-mir-33b, hsa-mir-340, hsa-mir-342, hsa-mir-345, hsa-mir-346, hsa-mir-34a, hsa-mir-34b, hsa-mir-34c, hsa-mir-361, hsa-mir-362, hsa-mir-363, hsa-mir-365a, hsa-mir-365b,
hsa-mir-367, hsa-mir-369, hsa-mir-370, hsa-mir-371a, hsa-mir-372, hsa-mir-373, hsa-mir-374a, hsa-mir-374b, hsa-mir-375, hsa-mir-376a-1, hsa-mir-376a-2, hsa-mir-376b, hsa-mir-376c, hsa-mir-377, hsa-mir-378a, hsa-mir-378b, hsa-mir-378c, hsa-mir-378d-1, hsa-mir-378d-2, hsa-mir-378e, hsa-mir-378f, hsa-mir-378g, hsa-mir-378h, hsa-mir-378i, hsa-mir-379,
hsa-mir-381, hsa-mir-382, hsa-mir-383, hsa-mir-384, hsa-mir-3940, hsa-mir-409, hsa-mir-410, hsa-mir-411, hsa-mir-421, hsa-mir-422a, hsa-mir-423, hsa-mir-424, hsa-mir-425, hsa-mir-4257, hsa-mir-429, hsa-mir-4306, hsa-mir-431, hsa-mir-432, hsa-mir-433, hsa-mir-448, hsa-mir-449a, hsa-mir-449b, hsa-mir-449c, hsa-mir-450a-1, hsa-mir-450a-2,
hsa-mir-450b, hsa-mir-451a, hsa-mir-451b, hsa-mir-452, hsa-mir-454, hsa-mir-455, hsa-mir-483, hsa-mir-484, hsa-mir-485, hsa-mir-487a, hsa-mir-487b, hsa-mir-488, hsa-mir-489, hsa-mir-490, hsa-mir-491, hsa-mir-492, hsa-mir-493, hsa-mir-494, hsa-mir-495, hsa-mir-497, hsa-mir-498, hsa-mir-499a, hsa-mir-499b, hsa-mir-500a, hsa-mir-500b,
hsa-mir-501, hsa-mir-502, hsa-mir-503, hsa-mir-504, hsa-mir-505, hsa-mir-506, hsa-mir-507, hsa-mir-508, hsa-mir-509-1, hsa-mir-509-2, hsa-mir-509-3, hsa-mir-510, hsa-mir-512-1, hsa-mir-512-2, hsa-mir-513a-1, hsa-mir-513a-2, hsa-mir-513b, hsa-mir-513c, hsa-mir-514a-1, hsa-mir-514a-2, hsa-mir-514a-3, hsa-mir-515-1, hsa-mir-515-2, hsa-mir-516a-1, hsa-mir-516a-2,
hsa-mir-516b-1, hsa-mir-516b-2, hsa-mir-517a, hsa-mir-517c, hsa-mir-518a-1, hsa-mir-518a-2, hsa-mir-518b, hsa-mir-518c, hsa-mir-518e, hsa-mir-518f, hsa-mir-519a-1, hsa-mir-519a-2, hsa-mir-519b, hsa-mir-519c, hsa-mir-519d, hsa-mir-519e, hsa-mir-520a, hsa-mir-520b, hsa-mir-520c, hsa-mir-520d, hsa-mir-520e, hsa-mir-520f, hsa-mir-520g, hsa-mir-520h, hsa-mir-521-1,
hsa-mir-521-2, hsa-mir-522, hsa-mir-523, hsa-mir-524, hsa-mir-525, hsa-mir-526a-1, hsa-mir-526a-2, hsa-mir-526b, hsa-mir-527, hsa-mir-532, hsa-mir-539, hsa-mir-542, hsa-mir-544a, hsa-mir-544b, hsa-mir-548a-1, hsa-mir-548a-2, hsa-mir-548a-3, hsa-mir-548b, hsa-mir-548c, hsa-mir-548d-1, hsa-mir-548d-2, hsa-mir-550a-1, hsa-mir-550a-2, hsa-mir-550a-3, hsa-mir-550b-1,
hsa-mir-550b-2, hsa-mir-551a, hsa-mir-552, hsa-mir-557, hsa-mir-561, hsa-mir-564, hsa-mir-567, hsa-mir-569, hsa-mir-570, hsa-mir-571, hsa-mir-572, hsa-mir-574, hsa-mir-575, hsa-mir-577, hsa-mir-583, hsa-mir-584, hsa-mir-590, hsa-mir-591, hsa-mir-592, hsa-mir-593, hsa-mir-595, hsa-mir-596, hsa-mir-598, hsa-mir-599, hsa-mir-601,
hsa-mir-602, hsa-mir-603, hsa-mir-605, hsa-mir-608, hsa-mir-610, hsa-mir-612, hsa-mir-614, hsa-mir-615, hsa-mir-616, hsa-mir-617, hsa-mir-621, hsa-mir-622, hsa-mir-624, hsa-mir-625, hsa-mir-628, hsa-mir-629, hsa-mir-630, hsa-mir-632, hsa-mir-633, hsa-mir-636, hsa-mir-637, hsa-mir-638, hsa-mir-640, hsa-mir-642a, hsa-mir-642b,
hsa-mir-646, hsa-mir-647, hsa-mir-648, hsa-mir-650, hsa-mir-652, hsa-mir-655, hsa-mir-657, hsa-mir-658, hsa-mir-659, hsa-mir-660, hsa-mir-661, hsa-mir-663a, hsa-mir-663b, hsa-mir-668, hsa-mir-671, hsa-mir-675, hsa-mir-7-1, hsa-mir-7-2, hsa-mir-7-3, hsa-mir-708, hsa-mir-711, hsa-mir-718, hsa-mir-744, hsa-mir-758, hsa-mir-760,
hsa-mir-765, hsa-mir-766, hsa-mir-767, hsa-mir-873, hsa-mir-874, hsa-mir-885, hsa-mir-9-1, hsa-mir-9-2, hsa-mir-9-3, hsa-mir-922, hsa-mir-92a-1, hsa-mir-92a-2, hsa-mir-92b, hsa-mir-93, hsa-mir-933, hsa-mir-938, hsa-mir-941-1, hsa-mir-941-3, hsa-mir-941-4, hsa-mir-942, hsa-mir-944, hsa-mir-95, hsa-mir-96, hsa-mir-98, hsa-mir-99a,
hsa-mir-99b
